MP_INCREASED_CIRCULATING_CHLORIDE_LEVEL
Mus musculus, MSigDB 2026.2.Mm, Mammalian Phenotype Ontology

elevated chloride concentration in the blood

Exact source: MP:0003019

Members (98):
Acat2 Adgrb1 Aff3 Ajap1 Alk Aqp6 Ascc2 Atp6v0a4 Atrip Avpr2 Bhlhe40 Brms1 C1qa Cacna1i Camsap3 Carf Cbx6 Cdca5 Cdca8 Cdh23 Chtf18 Cisd1 Clcnka Cldn17 Cldn34b2
Clk1 Clvs1 Cnbp Cul3 Dach1 Dbn1 Dcx Dnajc14 Ehd1 Elmod1 Entpd1 Ermp1 Fam185a Fbxl3 Fbxw18 Gad2 Gar1 Ghr Gimap6 Gys2 Herc1 Htr7 Ift20 Ing4 Izumo1r
Kcne1 Kif1b Kifbp Klhl3 Klk10 Knop1 Macir Mc2r Mcrs1 Mdk Me2 Mtif3 Mybpc3 Myl12b Myo7b Nes Nfat5 Plppr5 Ppie Ptpn20 Rbmx Rnf7 Rrp8 Scnn1b Sesn3
Slc12a1 Slc29a3 Slc4a1 Slc5a2 Slco1b2 Slco4c1 Spmap2l Srp9 Sval1 Tenm4 Tmem218 Tmem237 Tmprss15 Togaram2 Tppp Traf2 Ush1c Usp20 Wnk4 Wwox Zbtb4 Zfp341 Zfp536
